# IL 1 signaling pathway

Organism: Rattus norvegicus
Source: Wikipathways, Enrichment Map gene sets

Genes (33):
Akt1, Capn1, Capns1, Chuk, Elp1, Il1a, Il1b, Il1r1, Il1r2, Il1rap, Il1rn, Irak2, Irak3, Irak4, Map2k1, Map3k14, Map3k7, Mapk1, Mapk3, Mapk8, Nfkb1, Nfkbia, Nfkbib, Peli1, Plcg1,
Prkcz, Ptpn11, Rela, Sirpa, Sqstm1, Tab1, Tollip, Traf6

Identifier: WP355
